# severe early-onset pulmonary alveolar proteinosis due to MARS deficiency

Organism: Homo sapiens
Source: GenCC gene-disease validity submissions

Genes (1):
- MARS1 (methionyl-tRNA synthetase 1): strong (autosomal recessive, Labcorp Genetics (formerly Invitae)) PMID:24103465 PMID:25913036; strong (autosomal recessive, PanelApp Australia) PMID:23729695 PMID:24103465; moderate (autosomal recessive, ClinGen) PMID:23715323 PMID:24103465

Identifier: MONDO:0014206
